Organism: Mus musculus
Source: singleCellBase
Tissue: Retina

Markers, PMID 31843893 (7):
Itgax, Ccr2, Ccl2, Mrc1, Csf1r, Cx3cr1, Ly6c2

Markers, PMID 31843893 (10):
- Hmmr (hyaluronan mediated motility receptor (RHAMM))
- Esco2 (establishment of sister chromatid cohesion N-acetyltransferase 2)
- Prc1 (protein regulator of cytokinesis 1)
- Kif11 (kinesin family member 11)
- Shcbp1 (Shc SH2-domain binding protein 1)
- Pbk (PDZ binding kinase)
- Ckap2I
- Cenpe (centromere protein E)
- PIk1
- Ska1 (spindle and kinetochore associated complex subunit 1)

Markers, PMID 32734440 (5):
- Acp5 (acid phosphatase 5, tartrate resistant)
- Apoe (apolipoprotein E)
- Lgals3 (lectin, galactose binding, soluble 3)
- Lyz2 (lysozyme 2)
- Ms4a7 (membrane-spanning 4-domains, subfamily A, member 7)

Markers, PMID 31843893 (7):
Pla2g2d, Fabp4, Tmem26, Mmp12, F7, Atp6v0d2, Mmp13

Markers, PMID 31843893 (3):
Anxa8, Ccr2, Ly6c2

Markers, PMID 31843893 (16):
Anxa8, Arhgef3, Ccr2, Cd177, Chil3, Clec4e, Dmkn, Fzd7, Hp, Ly6c2, Ms4a8a, Nfe2, Plcb1, Slc7a2, Thbs1, Tnfsf13os

Cell type: Monocytes, Retina
Subtypes: Cells of monocyte lineage; Replicating monocyte; CCR2low monocytes; Macrophage-committed monocytes
Papers: Comprehensive analysis of a Mouse model of spontaneous uveoretinitis using single-cell RNA sequencing | Single-cell transcriptome analysis of the Akimba Mouse retina reveals cell-type-specific insights into the pathobiology of diabetic retinopathy
